Organism: Saccharomyces cerevisiae S288C
Source: Alliance of Genome Resources disease annotations
Evidence codes: IEA electronic annotation

Associated genes (1):
- KGD1 (alpha-ketoglutarate dehydrogenase KGD1): implicated via orthology, IEA based on Ogdh1 (Dme)

Disease: Yoon-Bellen neurodevelopmental syndrome
A syndrome characterized by onset in the first decade of highly variable neurodevelopmental phenotypes including global developmental delay, intellectual disability, seizures, hearing and visual problems, and ataxia that has material basis in homozygous or compound heterozygous mutation in the OGDHL gene on chromosome 10q11.23.
Identifier: DOID:0070468
Synonyms: YOBELN
Parent terms: is a autosomal recessive disease; is a intellectual disability; is a syndrome; is a Developmental Disease
